Gene set: Melanoma, Experimental
Species: Homo sapiens
Database: Enrichr library DisGeNET
Set type: genes associated with a disease
Resource: https://www.disgenet.org

Genes (11):
- IFNB1 (interferon beta 1)
- IL18 (interleukin 18)
- KDR (kinase insert domain receptor)
- FASN (fatty acid synthase)
- FLT1 (fms related receptor tyrosine kinase 1)
- CALR (calreticulin)
- VEGFA (vascular endothelial growth factor A)
- MIR4435-2HG (MIR4435-2 host gene)
- PXN (paxillin)
- SETD2 (SET domain containing 2, histone lysine methyltransferase)
- HIF1A (hypoxia inducible factor 1 subunit alpha)
